Organism: Homo sapiens
Source: Human Phenotype Ontology gene annotations

Genes with this phenotype in their diseases (103):
- ABCA4 (ATP binding cassette subfamily A member 4): Stargardt disease (ORPHA:827, frequent); Retinitis pigmentosa (ORPHA:791, occasional)
- AGBL5 (AGBL carboxypeptidase 5): Retinitis pigmentosa (ORPHA:791, occasional)
- AHI1 (Abelson helper integration site 1): Retinitis pigmentosa (ORPHA:791, occasional)
- AHR (aryl hydrocarbon receptor): Retinitis pigmentosa (ORPHA:791, occasional)
- ARHGEF18 (Rho/Rac guanine nucleotide exchange factor 18): Retinitis pigmentosa (ORPHA:791, occasional); retinitis pigmentosa 78 (OMIM:617433, 2/3)
- ARL2BP (ARF like GTPase 2 binding protein): Retinitis pigmentosa (ORPHA:791, occasional)
- ARL3 (ARF like GTPase 3): Retinitis pigmentosa (ORPHA:791, occasional)
- ARL6 (ARF like GTPase 6): Retinitis pigmentosa (ORPHA:791, occasional)
- ATP1A2 (ATPase Na+/K+ transporting subunit alpha 2): Familial or sporadic hemiplegic migraine (ORPHA:569, frequent)
- BBS1 (Bardet-Biedl syndrome 1): Retinitis pigmentosa (ORPHA:791, occasional)
- BBS2 (Bardet-Biedl syndrome 2): Retinitis pigmentosa (ORPHA:791, occasional)
- BEST1 (bestrophin 1): Retinitis pigmentosa (ORPHA:791, occasional)
- CA4 (carbonic anhydrase 4): Retinitis pigmentosa (ORPHA:791, occasional)
- CACNA1A (calcium voltage-gated channel subunit alpha1 A): Familial or sporadic hemiplegic migraine (ORPHA:569, frequent)
- CC2D2A (coiled-coil and C2 domain containing 2A): Retinitis pigmentosa (ORPHA:791, occasional)
- CDHR1 (cadherin related family member 1): Retinitis pigmentosa (ORPHA:791, occasional)
- CERKL (CERK like autophagy regulator): Retinitis pigmentosa (ORPHA:791, occasional)
- CFAP20 (cilia and flagella associated protein 20): Retinitis pigmentosa (ORPHA:791, occasional)
- CFAP418 (cilia and flagella associated protein 418): Retinitis pigmentosa (ORPHA:791, occasional)
- CLRN1 (clarin 1): Retinitis pigmentosa (ORPHA:791, occasional)
- CNGA1 (cyclic nucleotide gated channel subunit alpha 1): Retinitis pigmentosa (ORPHA:791, occasional)
- CNGB1 (cyclic nucleotide gated channel subunit beta 1): Retinitis pigmentosa (ORPHA:791, occasional)
- CNGB3 (cyclic nucleotide gated channel subunit beta 3): Stargardt disease (ORPHA:827, frequent)
- COQ8B (coenzyme Q8B): Retinitis pigmentosa (ORPHA:791, occasional)
- CRB1 (crumbs cell polarity complex component 1): Retinitis pigmentosa (ORPHA:791, occasional)
- CRX (cone-rod homeobox): Retinitis pigmentosa (ORPHA:791, occasional)
- DHDDS (dehydrodolichyl diphosphate synthase subunit): Retinitis pigmentosa (ORPHA:791, occasional)
- DHX38 (DEAH-box helicase 38): Retinitis pigmentosa (ORPHA:791, occasional)
- ELOVL4 (ELOVL fatty acid elongase 4): Stargardt disease (ORPHA:827, frequent)
- EYS (EGF-like photoreceptor maintenance factor): Retinitis pigmentosa (ORPHA:791, occasional)
- FAM161A (FAM161 centrosomal protein A): Retinitis pigmentosa (ORPHA:791, occasional)
- FSCN2 (fascin actin-bundling protein 2, retinal): Retinitis pigmentosa (ORPHA:791, occasional)
- FSD1L (fibronectin type III and SPRY domain containing 1 like): Retinitis pigmentosa (ORPHA:791, occasional)
- GUCA1B (guanylate cyclase activator 1B): Retinitis pigmentosa (ORPHA:791, occasional)
- HGSNAT (heparan-alpha-glucosaminide N-acetyltransferase): retinitis pigmentosa 73 (OMIM:616544, 1/6); Retinitis pigmentosa (ORPHA:791, occasional)
- HKDC1 (hexokinase domain containing 1): Retinitis pigmentosa (ORPHA:791, occasional)
- IDH3A (isocitrate dehydrogenase (NAD(+)) 3 catalytic subunit alpha): Retinitis pigmentosa (ORPHA:791, occasional)
- IDH3B (isocitrate dehydrogenase (NAD(+)) 3 non-catalytic subunit beta): Retinitis pigmentosa (ORPHA:791, occasional)
- IFT140 (intraflagellar transport 140): Retinitis pigmentosa (ORPHA:791, occasional)
- IFT172 (intraflagellar transport 172): Retinitis pigmentosa (ORPHA:791, occasional)
- IFT43 (intraflagellar transport 43): Retinitis pigmentosa (ORPHA:791, occasional)
- IFT88 (intraflagellar transport 88): Retinitis pigmentosa (ORPHA:791, occasional)
- IMPDH1 (inosine monophosphate dehydrogenase 1): Retinitis pigmentosa (ORPHA:791, occasional)
- IMPG1 (interphotoreceptor matrix proteoglycan 1): Retinitis pigmentosa (ORPHA:791, occasional)
- IMPG2 (interphotoreceptor matrix proteoglycan 2): Retinitis pigmentosa (ORPHA:791, occasional)
- KIAA1549 (KIAA1549): Retinitis pigmentosa (ORPHA:791, occasional)
- KIZ (kizuna centrosomal protein): Retinitis pigmentosa (ORPHA:791, occasional)
- KLHL7 (kelch like family member 7): Retinitis pigmentosa (ORPHA:791, occasional)
- LRAT (lecithin retinol acyltransferase): Retinitis pigmentosa (ORPHA:791, occasional)
- MAK (male germ cell associated kinase): Retinitis pigmentosa (ORPHA:791, occasional)
- MERTK (MER proto-oncogene, tyrosine kinase): Retinitis pigmentosa (ORPHA:791, occasional)
- NEK2 (NIMA related kinase 2): Retinitis pigmentosa (ORPHA:791, occasional)
- NR2E3 (nuclear receptor subfamily 2 group E member 3): Retinitis pigmentosa (ORPHA:791, occasional)
- NRL (neural retina leucine zipper): Retinitis pigmentosa (ORPHA:791, occasional)
- OFD1 (OFD1 centriole and centriolar satellite protein): Retinitis pigmentosa (ORPHA:791, occasional)
- PCARE (photoreceptor cilium actin regulator): Retinitis pigmentosa (ORPHA:791, occasional)
- PDE6A (phosphodiesterase 6A): Retinitis pigmentosa (ORPHA:791, occasional)
- PDE6B (phosphodiesterase 6B): Retinitis pigmentosa (ORPHA:791, occasional)
- PDE6G (phosphodiesterase 6G): Retinitis pigmentosa (ORPHA:791, occasional)
- POMGNT1 (protein O-linked mannose N-acetylglucosaminyltransferase 1 (beta 1,2-)): Retinitis pigmentosa (ORPHA:791, occasional)
- PRCD (photoreceptor disc component): Retinitis pigmentosa (ORPHA:791, occasional)
- PROM1 (prominin 1): Stargardt disease (ORPHA:827, frequent); Retinitis pigmentosa (ORPHA:791, occasional)
- PRPF3 (pre-mRNA processing factor 3): Retinitis pigmentosa (ORPHA:791, occasional)
- PRPF31 (pre-mRNA processing factor 31): Retinitis pigmentosa (ORPHA:791, occasional)
- PRPF4 (pre-mRNA splicing tri-snRNP complex factor PRPF4): Retinitis pigmentosa (ORPHA:791, occasional)
- PRPF6 (pre-mRNA processing factor 6): Retinitis pigmentosa (ORPHA:791, occasional)
- PRPF8 (pre-mRNA processing factor 8): Retinitis pigmentosa (ORPHA:791, occasional)
- PRPH2 (peripherin 2): Stargardt disease (ORPHA:827, frequent); Retinitis pigmentosa (ORPHA:791, occasional)
- PRRT2 (proline rich transmembrane protein 2): Familial or sporadic hemiplegic migraine (ORPHA:569, frequent)
- RBP3 (retinol binding protein 3): Retinitis pigmentosa (ORPHA:791, occasional)
- RDH12 (retinol dehydrogenase 12): Retinitis pigmentosa (ORPHA:791, occasional)
- REEP6 (receptor accessory protein 6): Retinitis pigmentosa (ORPHA:791, occasional)
- RGR (retinal G protein coupled receptor): Retinitis pigmentosa (ORPHA:791, occasional)
- RHO (rhodopsin): Retinitis pigmentosa (ORPHA:791, occasional)
- RLBP1 (retinaldehyde binding protein 1): Retinitis pigmentosa (ORPHA:791, occasional)
- RNU4-2 (RNA, U4 small nuclear 2): Retinitis pigmentosa (ORPHA:791, occasional)
- RNU6-1 (RNA, U6 small nuclear 1): Retinitis pigmentosa (ORPHA:791, occasional)
- RNU6-2 (RNA, U6 small nuclear 2): Retinitis pigmentosa (ORPHA:791, occasional)
- RNU6-8 (RNA, U6 small nuclear 8): Retinitis pigmentosa (ORPHA:791, occasional)
- RNU6-9 (RNA, U6 small nuclear 9): Retinitis pigmentosa (ORPHA:791, occasional)
- ROM1 (retinal outer segment membrane protein 1): Retinitis pigmentosa (ORPHA:791, occasional)
- RP1 (RP1 axonemal microtubule associated): Retinitis pigmentosa (ORPHA:791, occasional)
- RP1L1 (RP1 like 1): Retinitis pigmentosa (ORPHA:791, occasional)
- RP2 (RP2 activator of ARL3 GTPase): Retinitis pigmentosa (ORPHA:791, occasional)
- RP9 (RP9 pre-mRNA splicing factor): Retinitis pigmentosa (ORPHA:791, occasional)
- RPE65 (retinoid isomerohydrolase RPE65): Retinitis pigmentosa (ORPHA:791, occasional)
- RPGR (retinitis pigmentosa GTPase regulator): Retinitis pigmentosa (ORPHA:791, occasional)
- SAG (S-antigen visual arrestin): Retinitis pigmentosa (ORPHA:791, occasional)
- SAXO6 (stabilizer of axonemal microtubules 6): Retinitis pigmentosa (ORPHA:791, occasional)
- SCAPER (S-phase cyclin A associated protein in the ER): Retinitis pigmentosa (ORPHA:791, occasional)
- SCN1A (sodium voltage-gated channel alpha subunit 1): Familial or sporadic hemiplegic migraine (ORPHA:569, frequent)
- SEMA4A (semaphorin 4A): Retinitis pigmentosa (ORPHA:791, occasional)
- SLC7A14 (solute carrier family 7 member 14): Retinitis pigmentosa (ORPHA:791, occasional)
- SNRNP200 (small nuclear ribonucleoprotein U5 subunit 200): Retinitis pigmentosa (ORPHA:791, occasional)
- SPATA7 (spermatogenesis associated 7): Retinitis pigmentosa (ORPHA:791, occasional)
- TMEM216 (transmembrane protein 216): Retinitis pigmentosa (ORPHA:791, occasional)
- TOPORS (TOP1 binding arginine/serine rich protein, E3 ubiquitin ligase): Retinitis pigmentosa (ORPHA:791, occasional)
- TTC8 (tetratricopeptide repeat domain 8): Retinitis pigmentosa (ORPHA:791, occasional)
- TUB (TUB bipartite transcription factor): Retinitis pigmentosa (ORPHA:791, occasional)
- TULP1 (TUB like protein 1): Retinitis pigmentosa (ORPHA:791, occasional)
- USH2A (usherin): Retinitis pigmentosa (ORPHA:791, occasional)
- ZNF408 (zinc finger protein 408): Retinitis pigmentosa (ORPHA:791, occasional)
- ZNF513 (zinc finger protein 513): Retinitis pigmentosa (ORPHA:791, occasional)

Phenotype: Photopsia
Perceived flashes of light.
Identifier: HP:0030786
Parent terms: is a Abnormality of vision
